Cercopithecine betaherpesvirus 5 tegument protein UL25 (gene: UL25)
Homo sapiens, Enrichr library Virus-Host PPI P-HIPSTer 2020

Set type: human proteins that interact, or are predicted to interact, with a virus or viral protein
Resource: http://phipster.org/

Genes (17):
- ATM (ATM serine/threonine kinase)
- CTNNB1 (catenin beta 1)
- ESR1 (estrogen receptor 1)
- GRB2 (growth factor receptor bound protein 2)
- GSK3B (glycogen synthase kinase 3 beta)
- RB1 (RB transcriptional corepressor 1)
- RBL1 (RB transcriptional corepressor like 1)
- RBL2 (RB transcriptional corepressor like 2)
- SFN (stratifin)
- SRC (SRC proto-oncogene, non-receptor tyrosine kinase)
- STAT1 (signal transducer and activator of transcription 1)
- STAT3 (signal transducer and activator of transcription 3)
- YWHAE (tyrosine 3-monooxygenase/tryptophan 5-monooxygenase activation protein epsilon)
- YWHAG (tyrosine 3-monooxygenase/tryptophan 5-monooxygenase activation protein gamma)
- YWHAH (tyrosine 3-monooxygenase/tryptophan 5-monooxygenase activation protein eta)
- YWHAQ (tyrosine 3-monooxygenase/tryptophan 5-monooxygenase activation protein theta)
- YWHAZ (tyrosine 3-monooxygenase/tryptophan 5-monooxygenase activation protein zeta)
